Organism: Xenopus tropicalis
Source: Alliance of Genome Resources disease annotations
Evidence codes: IEA electronic annotation

Associated genes (1):
- fkrp (fukutin related protein): implicated via orthology, IEA based on FKRP (Hsa), Fkrp (Mmu)

Disease: autosomal recessive limb-girdle muscular dystrophy type 2I
An autosomal recessive limb-girdle muscular dystrophy that has material basis in homozygous or compound heterozygous mutation in the gene encoding fukutin-related protein (FKRP) on chromosome 19q13.3.
Identifier: DOID:0110299
Synonyms: autosomal recessive limb-girdle muscular dystrophy 9; LGMD2I; LGMDR9; limb-girdle muscular dystrophy due to FKRP deficiency; limb-girdle muscular dystrophy-dystroglycanopathy, FRKP-related; limb-girdle muscular dystrophy-dystroglycanopathy, type C5
Parent terms: is a autosomal recessive limb-girdle muscular dystrophy
